eating behavior
Xenopus tropicalis, Gene Ontology annotations

The specific behavior of an organism relating to the intake of food, any substance (usually solid) that can be metabolized by an organism to give energy and build tissue.

Identifier: GO:0042755
Synonyms: eating behaviour
Parent terms: is a feeding behavior
Child terms with annotated genes: reduction of food intake in response to dietary excess (1)
Aspect: biological process
Evidence codes: IBA biological aspect of ancestor

Genes annotated directly (1):
- hcrt (hypocretin (orexin) neuropeptide precursor): involved in, IBA

Further genes annotated to more specific terms (1):
gdf15
